Neuromuscular Superpanel (part 2 of 5)
Homo sapiens, PanelApp Australia gene panels (green: diagnostic grade; amber: borderline; red: low evidence)

Parent terms: is a Neurology and neurodevelopmental disorders

Genes on the panel, continued:
- DNAJC7: green, (monoallelic; amyotrophic lateral sclerosis) PMID:31768050 PMID:40802071
- VAMP1: green, (biallelic; presynaptic CMS; Myasthenic syndrome, congenital, 25, MIM# 618323) PMID:28168212 PMID:28253535; (biallelic; Myasthenic syndrome, congenital, 25, MIM#	618323) PMID:28253535 | amber, (monoallelic; Spastic ataxia 1, autosomal dominant, MIM#	108600) PMID:22958904
- PMP22: green, (both monoallelic and biallelic; Charcot-Marie-Tooth disease, type 1A, MIM# 118220; Charcot-Marie-Tooth disease, type 1E, MIM# 118300) PMID:32412171 PMID:31777123
- ARSA: green, (biallelic; Metachromatic leukodystrophy, MIM# 250100; Severe late infantile form with mental retardation and severe course. Regression before 30 months)
- RFC4: green, (biallelic; Morimoto-Ryu-Malicdan neuromuscular syndrome, MIM# 621010)
- KCNE3 (potassium voltage-gated channel subfamily E regulatory subunit 3): red, (monoallelic; Periodic paralysis) PMID:14504341 PMID:11207363
- MPV17: green, (biallelic; Charcot-Marie-Tooth disease, axonal, type 2EE, MIM# 618400) PMID:22508010 PMID:26437932; (biallelic; Mitochondrial DNA depletion syndrome 6 (hepatocerebral type) MIM#256810) PMID:22964873 PMID:28673863
- LAS1L: red, (x-linked; congenital lethal motor neuron disease) PMID:24647030
- C19orf12: green, (both monoallelic and biallelic; Neurodegeneration with brain iron accumulation 4, 614298; Spastic paraplegia 43, autosomal recessive, 615043) PMID:33688131 PMID:21981780; (both monoallelic and biallelic; Neurodegeneration with brain iron accumulation 4 (NBIA) (MONDO:0013674)) PMID:21981780
- GTPBP2: green, (biallelic; Neurodevelopmental disorder, MONDO:0700092) PMID:38118446
- ERCC4 (ERCC excision repair 4, endonuclease catalytic subunit): green, (biallelic; ERCC4-related neuropathy MONDO:0100545) PMID:38040034 PMID:35699229
- WASHC5: green, (monoallelic; Spastic paraplegia 8, autosomal dominant, 603563; MONDO:0011339) PMID:23455931 PMID:17160902
- SLC52A3: green, (biallelic; Amytrophic Lateral Sclerosis (ALS); Brown-Vialetto-van Laere syndrome 1 (MIM# 211530)) PMID:26072523; (biallelic; Brown-Vialetto-Van Laere syndrome 1 (MIM#211530); dHMN) PMID:20206331; (biallelic; Brown-Vialetto-van Laere syndrome 1 MONDO:0024537) PMID:29193829 PMID:31868069
- REEP2: green, (both monoallelic and biallelic; Spastic paraplegia 72, dominant and recessive, MIM# 615625; MONDO:0014282) PMID:33526816 PMID:28491902
- HRAS: green, (monoallelic; Congenital myopathy with excess of muscle spindles (MIM#218040); Costello syndrome, congenital myopathy with excess of muscle spindles type (MIM#218040)) PMID:17412879
- KPNA3: green, (monoallelic; Spastic paraplegia-88 (SPG88), MIM#620106) PMID:34564892
- FLNB: green, (both monoallelic and biallelic; filamin-related bone disorder MONDO:0019690)
- CACNA1E: green, (monoallelic; Epileptic encephalopathy, early infantile, 69	618285)
- MAG (myelin associated glycoprotein): green, (biallelic; Spastic paraplegia 75, autosomal recessive, 616680; Cerebellar ataxia) PMID:31402626 PMID:24482476
- KIF26B: red, (monoallelic; Multiple congenital anomalies MONDO:0019042, KIF26B-related) PMID:30151950
- ISCU: green, (biallelic; Myopathy with lactic acidosis, hereditary, MIM# 255125) PMID:29079705 PMID:18304497
- MAMDC2: amber, (monoallelic; Muscular Dystrophy MONDO:0020121, MAMDC2-related) PMID:37503746
- NRG1: amber, (monoallelic; Hirschsprung disease) PMID:22574178 PMID:21706185 | red, (biallelic; Peripheral neuropathy MONDO:0005244) PMID:35485770
- SGCG: green, (biallelic; Muscular dystrophy, limb-girdle, type 2C, 253700) PMID:30838351 PMID:25802879
- GGPS1: green, (biallelic; Muscular dystrophy, congenital hearing loss, and ovarian insufficiency syndrome, MIM# 619518; Muscular dystrophy) PMID:32403198
- KIF1B: red, (monoallelic; Charcot-Marie-Tooth disease, type 2A1 MIM#118210) PMID:11389829 PMID:30126838
- ALS2: green, (biallelic; ALS2-related motor neuron disease, MONDO:0100227)
- MYH14: green, (monoallelic; Peripheral neuropathy, myopathy, hoarseness, and hearing loss MIM#614369) PMID:21480433 PMID:35274842
- ERCC2 (ERCC excision repair 2, TFIIH core complex helicase subunit): green, (biallelic; Cerebrooculofacioskeletal syndrome 2, MIM#	610756) PMID:33369099 PMID:32557569
- LITAF: green, (monoallelic; Charcot-Marie-Tooth disease, type 1C, MIM# 601098; MONDO:0010995) PMID:12525712 PMID:19541485
- EXOSC8: green, (biallelic; dHMN/dSMA; Pontocerebellar hypoplasia, type 1c, MIM# 616081) PMID:24989451 | red, (biallelic; Pontocerebellar hypoplasia, type 1C, MIM# 616081) PMID:24989451
- SREBF2: amber, (biallelic; Hereditary spastic paraplegia, MONDO:0019064, SREBF2-related) PMID:39814172
- PDCL3: amber, (biallelic; megacystis-microcolon)
- CNTNAP1: green, (biallelic; Hypomyelinating neuropathy, congenital, 3, MIM#618186; Lethal congenital contracture syndrome 7, MIM# 616286) PMID:28374019 PMID:29511323; (biallelic; Hypomyelinating neuropathy, congenital, 3 (MONDO:0017049; MIM#618186)) PMID:29511323 PMID:27881385
- DHH (desert hedgehog signaling molecule): green, (biallelic; 46,XY gonadal dysgenesis-motor and sensory neuropathy syndrome, MONDO:0011766) PMID:31018998 PMID:29471294
- MYOT: green, (monoallelic; Myopathy, myofibrillar, 3	(MIM#609200)) PMID:30055862 PMID:21336781
- MT-ND5: green, (mitochondrial; Mitochondrial disease (MONDO:0044970), MT-ND5-related) PMID:17400793 PMID:11938446
- SOX10: green, (monoallelic; PCWH syndrome, MIM# 609136) PMID:10762540 PMID:10482261; (monoallelic; PCWH Syndrome (MIM#609136; MONDO:0012198)) PMID:15004559 | amber, (monoallelic; Neurocristopathy; PCWH syndrome, MIM#609136) PMID:28534044
- TPM2: green, (monoallelic; Arthrogryposis, distal, type 1A/2B4 (MIM#108120)) PMID:30285720 PMID:27726070; (monoallelic; Nemaline myopathy 4, autosomal dominant (MIM#609285)) PMID:17846275 PMID:23378224
- SARS1: green, (monoallelic; Genetic peripheral neuropathy MONDO#0020127, SARS1-related) PMID:36088542
- CSF1R: green, (both monoallelic and biallelic; brain abnormalities, neurodegeneration, and dysosteosclerosis, MONDO:0032772; hereditary diffuse leukoencephalopathy with axonal spheroids and pigmented glia, M) PMID:39853526 PMID:37434390
- ERCC5: green, (biallelic; Cerebrooculofacioskeletal syndrome 3, MIM# 616570) PMID:24700531
- SAMHD1 (SAM and HD domain containing deoxynucleoside triphosphate triphosphohydrolase 1): green, (biallelic; Aicardi Goutieres syndrome 5, MIM# 612952)
- GBE1: green, (biallelic; Polyglucosan body disease, adult form MIM#263570; Late-onset, cognitive impairment, spasticity, sensory-motor axonal neuropathy, bladder dysfunction, cerebellar) PMID:23034915 PMID:1763891; (biallelic; Polyglucosan body disease, adult form MIM#263570) PMID:23034915; (biallelic; Glycogen storage disease IV, MIM# 232500) PMID:8613547; (biallelic; Glycogen storage disease IV, MIM# 232500; Polyglucosan body disease, adult form MIM#263570) PMID:8613547 PMID:20301758; 1 more
- RAPGEF2: red, (monoallelic; Neurodevelopmental disorder, MONDO:0700092; amyotrophic lateral sclerosis MONDO:0004976) PMID:41556274 PMID:30636905
- JAG2: green, (biallelic; Muscular dystrophy, limb-girdle, autosomal recessive 27, MIM# 619566; muscular dystrophy) PMID:33861953; (biallelic; muscular dystrophy, limb-girdle, autosomal recessive 27 MONDO:0030456) PMID:33861953
- CHRND: green, (biallelic; Multiple pterygium syndrome, lethal type, MIM# 253290); (both monoallelic and biallelic; Myasthenic syndrome, congenital, 3B, fast-channel, MIM#616322; Myasthenic syndrome, congenital, 3C, associated with acetylcholine receptor deficiency, MIM#61632) PMID:16916845 PMID:11435464 | red, (monoallelic; congenital myopathy MONDO:0019952) PMID:38982518
- CNTN1: amber, (biallelic; Congenital Myopathy 12, Compton-North myopathy (MONDO:0012929; MIM#612540)) PMID:10926398; (biallelic; Congenital myopathy 12, OMIM #612540)
- ETFA: green, (biallelic; Glutaric acidemia IIA 231680) PMID:21347544 PMID:1430199
- MYH3: green, (both monoallelic and biallelic; Arthrogryposis, distal, type 2A (Freeman-Sheldon) 193700; Arthrogryposis, distal, type 2B3 (Sheldon-Hall) 618436) PMID:25957469 PMID:26544689 | red, (monoallelic; paresthesia; rhabdomyolysis) PMID:28779239
- KLHL41: green, (biallelic; Nemaline myopathy 9, MIM# 615731) PMID:24268659 PMID:30986853; (biallelic; Nemaline Myopathy 9 (MIM#615731; MONDO:0014326)) PMID:24268659
- TRIP4: green, (biallelic; Spinal muscular atrophy with congenital bone fractures 1, MIM# 616866) PMID:26924529; (biallelic; ?Muscular dystrophy, congenital, Davignon-Chauveau type (MIM#617066)) PMID:27008887 PMID:31794073 | red, (biallelic; Spinal muscular atrophy with congenital bone fractures 1, MIM# 616866) PMID:26924529
- PFKM: green, (biallelic; Glycogen storage disease VII (MIM#232800)) PMID:7794557; (biallelic; Glycogen storage disease VII, MIM# 232800) PMID:2140573 PMID:8444874 | amber, (biallelic; Glycogen storage disease VII (MIM#232800)) PMID:24427140 PMID:27066546
- ENTPD1: green, (biallelic; Spastic paraplegia 64, autosomal recessive MIM#615683) PMID:24482476 PMID:30652007
- TTR: green, (monoallelic; Amyloidosis, hereditary, transthyretin-related MIM#105210; Cardiomyopathy) PMID:20301373 PMID:8071954 | red, (monoallelic; Amyloidosis, hereditary, transthyretin-related, MIM# 105210) PMID:8960746
- MYL9: green, (biallelic; Megacystis-microcolon-intestinal hypoperistalsis syndrome, MIM#619365) PMID:29453416 PMID:33031641
- COQ7: green, (biallelic; Neuronopathy, distal hereditary motor, autosomal recessive 9, MIM# 620402) PMID:36758993; (biallelic; Hereditary spastic paraplegia, COQ7-related (MONDO#0019064))
- LDHA: green, (biallelic; Glycogen storage disease XI, MIM# 612933) PMID:2334430 PMID:1959923
- RNASEH1: green, (biallelic; progressive external ophthalmoplegia with mitochondrial DNA deletions, autosomal recessive 2, MONDO:0014656) PMID:28508084 PMID:26094573
- MT-ATP8: amber, (mitochondrial; Mitochondrial disease MONDO:0044970, MT-ATP8 related) PMID:24153443 PMID:20207608
- MED11: green, (biallelic; Neurodegeneration with developmental delay, early respiratory failure, myoclonic seizures, and brain abnormalities, MIM# 620327) PMID:36001086
- RAB3A: green, (monoallelic; neurodevelopmental disorder MONDO:0700092) PMID:40166812
- SMAD3: amber, (monoallelic; Loeys-Dietz syndrome 3, MIM# 613795)
- GCH1: green, (monoallelic; Hereditary spastic paraplegia MONDO:0019064, GCH1-related) PMID:21935284 PMID:24509643
- PEX3: amber, (biallelic; Peroxisome biogenesis disorder 10A (Zellweger) MIM#614882)
- ITPR3: green, (monoallelic; Charcot-Marie-Tooth disease, demyelinating, type 1J, MIM# 620111; Immunodeficiency 133 with ectodermal dysplasia with or without peripheral neuropathy, MIM# 621) PMID:32949214 PMID:24627108
- ALG3: green, (biallelic; Congenital disorder of glycosylation, type Id 601110) PMID:16006436 PMID:26453362
- ELOVL4: green, (biallelic; congenital ichthyosis-intellectual disability-spastic quadriplegia syndrome, MONDO:0013760) PMID:37592902 PMID:33652762
- LRIF1: amber, (biallelic; Facioscapulohumeral muscular dystrophy MONDO:0001347) PMID:32467133
- TGFB2: green, (monoallelic; Loeys-Dietz syndrome 4, MIM# 614816)
- AAAS: green, (biallelic; HMSN; Glucocorticoid deficiency with achalasia); (biallelic; Achalasia-addisonianism-alacrimia syndrome MIM#231550; complicated hereditary spastic paraplegia) PMID:30381913
- TRPA1: red, (monoallelic; Episodic pain syndrome, familial, 1, MIM# 615040) PMID:20547126
- ZC4H2: green, (x-linked; Wieacker-Wolff syndrome, MONDO:0010758) PMID:40443119; (x-linked; Wieacker-Wolff syndrome (MIM#314580)) PMID:23623388 PMID:34322088
- MT-TN: green, (mitochondrial; mitochondrial disease MONDO:0044970, MT-TN related)
- KCNJ11: red, (biallelic; Hyperinsulinemic hypoglycemia, familial, 2 MIM#601820)
- GBA1: green, (biallelic; Gaucher disease, perinatal lethal,MIM# 608013) PMID:31192173
- CLMP: green, (biallelic; Congenital short bowel syndrome , MIM#615237) PMID:22155368
- AMPD2: red, (biallelic; Spastic paraplegia 63 MIM#615686) PMID:24482476 PMID:30089829; (biallelic; Global developmental delay, spasticity, seizures, dysmorphic facies, axonal neuropathy, agenesis of the corpus callosum and cerebellar hypoplasia on MRI) PMID:27066553
- SMN1: green, (biallelic; Spinal muscular atrophy-1, MIM# 253300; Spinal muscular atrophy-2, MIM# 253550) PMID:32644125 PMID:32644120; (biallelic; Spinal muscular atrophy, type 0); (biallelic; Spinal muscular atrophy-1, MIM# 253300) PMID:20301623
- ACOX1: green, (monoallelic; Mitchell syndrome, MIM# 618960) PMID:32169171 | red, (biallelic; Pseudoneonatal adrenoleukodystrophy) PMID:18536048
- PYROXD1: green, (biallelic; Myofibrillar myopathy 8 MONDO:0014993) PMID:30345904 PMID:30515627; (biallelic; Myopathy, myofibrillar, 8, 617258; adult-onset limb girdle muscular dystrophy) PMID:30345904 PMID:30515627
- MTRFR (mitochondrial translation release factor in rescue): green, (biallelic; Spastic paraplegia 55, autosomal recessive, MIM#615035; HMSN) PMID:20301682 PMID:23188110; (biallelic; Spastic paraplegia 55, autosomal recessive, 615035; optic atrophy and spasticity, tibial muscle weakness and atrophy, peripheral neuropathy) PMID:23188110 PMID:24080142
- SCN1A: green, (monoallelic; Arthrogryposis multiplex congenita; Dravet syndrome, MIM# 607208) PMID:32928894 PMID:29543227
- BANF1: red, (monoallelic; Hereditary peripheral neuropathy, MONDO:0020127, BANF1-related) PMID:36980188
- NAGLU: amber, (monoallelic; Charcot-Marie-Tooth disease, axonal, type 2V MIM#616491) PMID:25818867
- HARS1: green, (monoallelic; Charcot-Marie-Tooth disease, axonal, type 2W, MIM# 616625; MONDO:0014711) PMID:26072516 PMID:32333447
- MT-TM: green, (mitochondrial; mitochondrial disease (MONDO:0044970), MT-TM-related) PMID:9633749 PMID:24711008
- SELENOI: green, (biallelic; Spastic paraplegia 81, autosomal recessive 618768) PMID:28052917 PMID:29500230
- BORCS8 (BLOC-1 related complex subunit 8): amber, (biallelic; neurodegeneration, infantile-onset, with optic atrophy and brain abnormalities, MONDO:0975837) PMID:38128568
- MGME1 (mitochondrial genome maintenance exonuclease 1): green, (biallelic; mitochondrial DNA depletion syndrome 11 MONDO:0014039) PMID:23313956 PMID:29572490
- SIL1: green, (biallelic; Marinesco-Sjogren syndrome	(MIM#248800)) PMID:16282977 PMID:24176978; (biallelic; Marinesco-Sjogren syndrome 248800)
- AGTPBP1: green, (biallelic; Neurodegeneration, childhood-onset, with cerebellar atrophy, MONDO:0032650)
- KCNJ18: red, (monoallelic; Hypokalemic periodic paralysis; {Thyrotoxic periodic paralysis, susceptibility to, 2}, MIM# 613239) PMID:25882930 PMID:27178871
- FKTN: green, (biallelic; Muscular dystrophy-dystroglycanopathy (with brain and eye anomalies), 253800; Muscular dystrophy-dystroglycanopathy (without mental retardation), 613152) PMID:9690476 PMID:19017726; (biallelic; Muscular dystrophy-dystroglycanopathy (congenital with brain and eye anomalies), type A, 4, MIM# 253800); (biallelic; Muscular dystrophy-dystroglycanopathy MONDO:0018276) PMID:9690476 PMID:19017726 | red, (biallelic; Muscular dystrophy-dystroglycanopathy (congenital with brain and eye anomalies), type A, 4 253800; Fukuyama congenital muscular dystrophy)
- ATAD1: amber, (biallelic; Hyperekplexia 4, MIM#	618011) PMID:29659736 PMID:29390050
- TNNT3: green, (monoallelic; Arthrogryposis, distal, type 2B2, MIM# 618435) PMID:12865991 PMID:19142688; (biallelic; Nemaline myopathy MONDO:0018958) PMID:33977145 PMID:29266598
- SPEG (striated muscle enriched protein kinase): green, (biallelic; Centronuclear myopathy 5, MIM# 615959) PMID:25087613 PMID:30412272
- DMD: green, (x-linked; Duchenne muscular dystrophy 310200; Becker muscular dystrophy 300376) PMID:20301298; (x-linked; Duchenne muscular dystrophy, MIM#	310200) PMID:3380114; (x-linked; Duchenne muscular dystrophy (MIM#310200); Becker muscular dystrophy (MIM#300376)); (x-linked; Becker muscular dystrophy 300376) PMID:20301298
- MT-TT: green, (mitochondrial; Mitochondrial disease (MONDO:0044970), MT-TT-related) PMID:32083134 PMID:8769114
- DES (desmin): green, (both monoallelic and biallelic; Myopathy, myofibrillar, 1	, MIM#601419); (both monoallelic and biallelic (but biallelic mutations cause a more severe disease form); Myofibrillar myopathy 1, MONDO:0011076) | amber, (biallelic; congenital myasthenic syndrome MONDO:0018940) PMID:37721175 PMID:29395675
- MUSK: green, (biallelic; Myasthenic syndrome, congenital, 9, associated with acetylcholine receptor deficiency, 616325) PMID:15496425 PMID:19949040; (biallelic; Fetal akinesia deformation sequence 1, MIM# 208150; MONDO:0100101) PMID:25537362 PMID:25612909
- EDN3: green, (biallelic; Waardenburg syndrome, type 4B, MIM# 613265)
- KCNA1: green, (monoallelic; EA1; Episodic ataxia/myokymia syndrome, 160120) PMID:11026449
- TMEM70: red, (biallelic; Mitochondrial complex V (ATP synthase) deficiency, nuclear type 2 MIM#614052) PMID:21147908
- ALDOA: green, (biallelic; Glycogen storage disease XII 611881) PMID:8598869 PMID:25392908
- NOTCH1 (notch receptor 1): green, (monoallelic; Genetic cerebral small vessel disease (MONDO:0018787), NOTCH1-related) PMID:35947102
- NDRG1: green, (biallelic; Charcot Marie Tooth disease, type 4D, MIM#601455; MONDO:0011085) PMID:10831399 PMID:24136616
- GLDN: green, (biallelic; lethal congenital contracture syndrome 11, MONDO:0014965) PMID:35740734 PMID:28726266; (biallelic; Lethal congenital contracture syndrome 11, MIM# 617194; MONDO:0014965) PMID:27616481 PMID:32812332
- MLIP: green, (biallelic; Myopathy with myalgia, increased serum creatine kinase, and with or without episodic rhabdomyolysis, MIM# 620138) PMID:34581780
- HSPB1: green, (both monoallelic and biallelic; Charcot-Marie-Tooth disease axonal type 2F MONDO:0011687) PMID:21785432 PMID:15122254 | amber, (both monoallelic and biallelic; amyotrophic lateral sclerosis MONDO:0004976) PMID:26768280 PMID:27492805
- PEX11B: amber, (biallelic; Peroxisome biogenesis disorder 14B - MIM#614920) PMID:20301621 PMID:22581968
- THOC2: amber, (x-linked; Arthrogryposis (MONDO:0008779), THOC2-related) PMID:37945483
- MT-CO2 (mitochondrially encoded cytochrome c oxidase II): green, (mitochondrial; Mitochondrial respiratory chain complex deficiency, MONDO:0000066, MT-CO2-related) PMID:34325999 PMID:30315213
- B3GALNT2: green, (biallelic; Muscular dystrophy-dystroglycanopathy (congenital with brain and eye anomalies, type A, 11, MIM# 615181; MONDO:0014071) PMID:23453667 PMID:33290285 | red, (unknown; Muscular dystrophy-dystroglycanopathy (congenital with brain and eye anomalies, type A, 11, MIM# 615181)
- B3GAT3: green, (biallelic; Multiple joint dislocations, short stature, craniofacial dysmorphism, with or without congenital heart defects -MIM#245600) PMID:35151321 PMID:31196143
- PIP5K1C: green, (biallelic; Lethal congenital contractural syndrome 3, MIM# 611369) PMID:17701898 PMID:38491417
- GYG1: green, (biallelic; Polyglucosan body myopathy 2, MIM# 616199; Glycogen storage disease XV , MIM# 613507) PMID:29422440 PMID:32477874; (biallelic; ?Glycogen storage disease XV 613507; Polyglucosan body myopathy 2 616199) PMID:25272951 PMID:26652229
- INF2: green, (monoallelic; Charcot-Marie-Tooth disease, dominant intermediate E, MIM# 614455) PMID:22187985 PMID:30680856
- DNM2: green, (monoallelic; autosomal dominant centronuclear myopathy MONDO:0008048) PMID:16227997 PMID:33458580; (monoallelic; Autosomal dominant centronuclear myopathy MONDO:0008048) PMID:17932957 PMID:19122038; (monoallelic; Charcot-Marie-Tooth disease, axonal type 2M, MIM# 606482; Charcot-Marie-Tooth disease, dominant intermediate B, MIM# 606482) PMID:15731758 PMID:17636067 | red, (biallelic; Lethal congenital contracture syndrome 5, MIM# 615368) PMID:23092955; (monoallelic; Complicated hereditary spastic paraplegia) PMID:26517984
- DNMT1: green, (monoallelic; Hereditary sensory neuropathy-deafness-dementia syndrome, MONDO:0013584) PMID:22328086 PMID:23904686
- COX18 (cytochrome c oxidase assembly factor COX18): green, (biallelic; Mitochondrial complex IV deficiency, nuclear type 25, MIM# 621487; Charcot-Marie-Tooth disease, axonal, type 2MM, MIM# 621488) PMID:37468577 PMID:40830826
- ERCC6: green, (biallelic; Cockayne syndrome, type B MIM#133540) PMID:25453614 PMID:20301516; (biallelic; Cerebrooculofacioskeletal syndrome 1, MIM# 214150)
- BAG3: green, (monoallelic; Myopathy, myofibrillar, 6 612954) PMID:22734908 | amber, (monoallelic; Myopathy, myofibrillar, 6 (MIM#612954; MONDO:0013061)) PMID:19085932
- PFN1: green, (unknown)
- CCDC88C: amber, (monoallelic; Early-onset pure hereditary spastic paraplegia) PMID:33602173
- MTNAP1: amber, (biallelic; Neurodevelopmental disorder, MONDO:0700092) PMID:41720819
- RNF170: green, (biallelic; Spastic paraplegia 85, autosomal recessive, MIM# 619686) PMID:31636353
- GJB1: green, (x-linked; Charcot-Marie-Tooth neuropathy, X-linked dominant, 1, MIM# 302800; MONDO:0010549) PMID:8266101 PMID:17100997
- HACE1: green, (biallelic; Spastic paraplegia and psychomotor retardation with or without seizures, 616756; MONDO:0014764) PMID:26424145 PMID:26437029
- ACADM: green, (biallelic; Acyl-CoA dehydrogenase, medium chain, deficiency of 201450; Rhabdomyolysis)
- MTPAP: red, (biallelic; ?Spastic ataxia 4, autosomal recessive, 613672; Ataxia, spastic, 4) PMID:27391121 PMID:20970105
- HPDL: green, (biallelic; Neurodevelopmental disorder with progressive spasticity and brain white matter abnormalities (NEDSWMA), MIM#619026; Progressive neurological disorder) PMID:32707086
- TPP1: red, (biallelic; Ceroid lipofuscinosis neuronal 2, MIM#204500) PMID:27217339
- RXYLT1: green, (biallelic; Muscular dystrophy-dystroglycanopathy (congenital with brain and eye anomalies), type A, 10, MIM# 615041) PMID:23217329 PMID:23519211 | red, (biallelic; Muscular dystrophy-dystroglycanopathy (congenital with brain and eye anomalies), type A, 10, MIM# 615041)
- AGXT: green, (biallelic; Hyperoxaluria, primary, type 1, MIM#259900)
- VRK1: green, (biallelic; Adult-onset spinal muscular atrophy without pontocerebellar hypoplasia; Distal hereditary motor neuropathy) PMID:31560180 PMID:32242460; (biallelic; Neuronopathy, distal hereditary motor, autosomal recessive 10, MIM# 620542) PMID:31560180 PMID:32242460 | amber, (biallelic; Pontocerebellar hypoplasia type 1A, OMIM#	607596)
- FKRP: green, (biallelic; myopathy caused by variation in FKRP MONDO:0700066) PMID:11592034 PMID:11741828; (biallelic; Limb-girdle muscular dystrophy; Muscular dystrophy-dystroglycanopathy (congenital with brain and eye anomalies), type) PMID:11592034 PMID:11741828; (biallelic; Muscular dystrophy-dystroglycanopathy (congenital with brain and eye anomalies), type A, 5 MIM#613153; Muscular dystrophy-dystroglycanopathy (congenital with or) PMID:11592034; (biallelic; Muscular dystrophy-dystroglycanopathy (limb-girdle), type C, 5 607155) PMID:27602406 PMID:11592034
- TFG (trafficking from ER to golgi regulator): green, (monoallelic; Hereditary motor and sensory neuropathy, Okinawa type, MIM# 604484) PMID:25098539 PMID:23553329; (biallelic; Spastic paraplegia 57, autosomal recessive, MIM# 615658) PMID:30467354 PMID:30157421
- RNASEH2B: green, (biallelic; Aicardi Goutieres syndrome 2, MIM# 610181) PMID:29691679 PMID:30223285
- TAF1C: green, (biallelic; complex neurodevelopmental disorder, TAF1C-related, MONDO:0100038) PMID:40371665 PMID:32779182
- GNB4: green, (monoallelic; Charcot-Marie-Tooth disease, dominant intermediate F, MIM# 615185; MONDO:0014074) PMID:23434117 PMID:28642160
- PCP4: red, (monoallelic; Familial amyotrophic lateral sclerosis, MONDO:0005144, PCP4-related) PMID:39852553
- SEC31A: green, (biallelic; Neurodevelopmental disorder with spastic quadriplegia, optic atrophy, seizures, and structural brain anomalies, MIM#	618651; congenital neurodevelopmental syndr) PMID:30464055 PMID:40508110; (biallelic; Halperin-Birk syndrome, MIM# 	618651) PMID:30464055 PMID:40508110
- NRTN: red, (unknown; Hirschsprung disease) PMID:21206993 PMID:10069332
- ZBTB42: amber, (biallelic; Lethal congenital contracture syndrome 6, MIM# 616248) PMID:25055871
- KIF5C: green, (monoallelic; Cortical dysplasia, complex, with other brain malformations 2, OMIM #615282)
- SLC25A32: green, (biallelic; Exercise intolerance, riboflavin-responsive MONDO:0014795) PMID:26933868 PMID:35727412
- COLQ: green, (biallelic; Myasthenic syndrome, congenital, 5, MIM# 603034; Congenital myasthenic syndrome with endplate acetylcholinesterase deficiency) PMID:9689136 PMID:9758617 | amber, (biallelic; Myasthenic syndrome, congenital, 5, MIM# 603034) PMID:9689136 PMID:9758617
- AARS1: green, (monoallelic; Charcot-Marie-Tooth disease, axonal, type 2N, MIM# 613287) PMID:20045102 PMID:22009580
- KLC1: green, (monoallelic; Neurodevelopmental disorder, MONDO:0700092) PMID:42372486
- BORCS5: green, (biallelic; Neurodegeneration, infantile-onset, with optic atrophy and structural brain abnormalities 2, MIM# 621704) PMID:40385417 PMID:42012897; (biallelic; Neurodegeneration, infantile-onset, with optic atrophy and structural brain abnormalities 2, MIM# 621704) PMID:42012897
- PYGM (glycogen phosphorylase, muscle associated): green, (biallelic; Glycogen storage disease V McArdle disease 232600 AR) PMID:32386344 | amber, (biallelic; McArdle disease (MIM#232600)) PMID:29143597 PMID:25914343
- BBOX1: amber, (biallelic; Carnitine deficiency, MONDO:0017716, BBOX1-related) PMID:41022783
- TUBA4A (tubulin alpha 4a): green, (both monoallelic and biallelic; Congenital myopathy 26, MIM# 621225) PMID:41678358; (monoallelic; Amyotrophic lateral sclerosis 22 with or without frontotemporal dementia, MIM# 616208) PMID:25374358 PMID:25893256; (monoallelic; Hereditary ataxia MONDO:0100309, TUBA4A-related) PMID:38884572 PMID:37418012
- SERAC1: green, (biallelic; 3-methylglutaconic aciduria with deafness, encephalopathy, and Leigh-like syndrome, MIM# 614739)
- ANTXR2: green, (biallelic; Hyaline fibromatosis syndrome, MIM# 228600; MONDO:0009229) PMID:12973667 PMID:14508707
- PLAAT3: green, (biallelic; Lipodystrophy, familial partial, type 9, MIM# 620683)
- SURF1: green, (biallelic; Charcot-Marie-Tooth disease, type 4K (MIM#616684; MONDO:0014733)) PMID:9843204 PMID:9837813
- DCAF8: amber, (monoallelic; ?Giant axonal neuropathy 2, autosomal dominant, 610100; HMSN) PMID:24500646
- LAMP2: green, (x-linked; Danon disease, MIM# 300257; MONDO:0010281) | amber, (x-linked; Danon disease (MIM#300257)) PMID:27179547 PMID:22541782
- FDXR: green, (biallelic; optic atrophy-ataxia-peripheral neuropathy-global developmental delay syndrome, MONDO:0034092) PMID:38885337 PMID:37046037
- BRAT1: green, (biallelic; Rigidity and multifocal seizure syndrome, lethal neonatal, MIM#	614498) PMID:36599696
- SH3BP4: red, (monoallelic; Inherited peripheral neuropathy, MONDO:0020127, SH3BP4-related) PMID:24627108
- SCARF2: green, (biallelic; Van den Ende-Gupta syndrome, MIM# 600920) PMID:20887961 PMID:23808541
- ASPH: amber, (monoallelic; Exertional heat illness; malignant hyperthermia susceptibility, MONDO:0018493, ASPH-related) PMID:35697689
- ALK: amber, (monoallelic; Spastic-dystonic diplegia)
- NIBAN3: amber, (biallelic; achalasia MONDO:0008698) PMID:42185265
- MT-ATP6 (mitochondrially encoded ATP synthase 6): green, (mitochondrial; Mitochondrial complex V (ATP synthase) deficiency, MONDO:0014471, MT-ATP6-related) PMID:39677188 PMID:38549004
- CCDC78: amber, (monoallelic; Centronuclear Myopathy (MIM#614807; MONDO: 0018947)) PMID:22818856
- CCT5: amber, (biallelic; Neuropathy, hereditary sensory, with spastic paraplegia, 256840; HMSN) PMID:16399879 PMID:25124038 | red, (biallelic; Neuropathy, hereditary sensory, with spastic paraplegia; Sensory Neuropathy with Spastic Paraplegia) PMID:16399879
- HSPD1: green, (both monoallelic and biallelic (but biallelic mutations cause a more severe disease form); Leukodystrophy, hypomyelinating, 4, MIM#	612233; Spastic paraplegia 13, autosomal dominant, MIM#	605280)
- MTTP: green, (biallelic; Abetalipoproteinemia (MIM#200100); Young onset) PMID:33994405
- AP1S1: green, (biallelic; MEDNIK Syndrome (MONDO:0012251, MIM#609313); Congenital-onset, Mental retardation, Enteropathy (severe congenital diarrhoea), Deafness, sensory-motor Neuropathy) PMID:30244301 PMID:23423674
- TRPV1: amber, (monoallelic; Exertional heat stroke; rhabdomyolysis) PMID:32471784
- ELOVL1 (ELOVL fatty acid elongase 1): green, (monoallelic; Ichthyotic keratoderma, spasticity, hypomyelination, and dysmorphic facies, MIM#	618527) PMID:29496980 PMID:32123819
- CCNF: amber, (monoallelic; Frontotemporal dementia and/or amyotrophic lateral sclerosis 5, MIM# 619141) PMID:29102476 PMID:31577344
- PEX10: green, (biallelic; Peroxisome biogenesis disorder 6A (Zellweger) MIM#614870); (biallelic; Failure to thrive, facial dimorphism, agenesis of the corpus callosum, death in first year of life, axonal motor neuropathy, progressive ataxia and sensory-moto) PMID:27230853 PMID:20695019
- MSTO1: green, (both monoallelic and biallelic; Myopathy, mitochondrial, and ataxia (MIM#617675)) PMID:28554942 PMID:28544275
- ACTN2: green, (monoallelic; Myopathy, distal, 6, adult onset MIM#618655; ACTN2-related cardiac and skeletal myopathy, MONDO:0700349) PMID:30900782 PMID:34170073; (monoallelic; Congenital Myopathy 8 (MIM#618654; MONDO: 0032852)) PMID:30701273
- NFU1: green, (biallelic; Multiple mitochondrial dysfunctions syndrome 1 (MIM#605711); Spastic paraplegia 93, autosomal recessive, MIM# 620938) PMID:36256512
- SLC5A6: green, (biallelic; Peripheral motor neuropathy, childhood-onset, biotin-responsive, MIM# 619903) PMID:35013551
- TGFBR1: green, (monoallelic; Loeys-Dietz syndrome 1, MIM# 609192) PMID:35668506
- MARS2: green, (biallelic; Spastic ataxia 3, autosomal recessive MIM#611390) PMID:16672289 PMID:22448145
- ACTA2: green, (monoallelic; Multisystemic smooth muscle dysfunction syndrome, MIM# 613834; Vascular aneurysms & dissections, patent ductus arteriosus, mydriasis) PMID:20734336 PMID:29300374
- MYOD1: green, (biallelic; Congenital Myopathy 17 (MIM#618975)) PMID:26733463 PMID:31260566
- MYL2 (myosin light chain 2): green, (biallelic; Myopathy, myofibrillar, 12, infantile-onset, with cardiomyopathy (MIM#619424)) PMID:23365102 PMID:9673982
- FOXG1: red, (monoallelic; Rett syndrome)
